microRNA set: GO0060349 bone morphogenesis
Species: Rattus norvegicus
Database: miEAA, miRWalk GO mature

microRNAs (1):
rno-miR-494-3p
